sulfurtransferase activity
Aspergillus nidulans FGSC A4, Gene Ontology annotations

Catalysis of the transfer of sulfur atoms from one compound (donor) to another (acceptor).

Identifier: GO:0016783
Synonyms: sulphurtransferase activity
Parent terms: is a transferase activity, transferring sulphur-containing groups
Child terms with annotated genes: biotin synthase activity (1); thiosulfate-cyanide sulfurtransferase activity (4); molybdenum cofactor sulfurtransferase activity (2); 3-mercaptopyruvate sulfurtransferase activity (1); lipoate synthase activity (1); molybdopterin synthase activity (2); cysteine desulfurase activity (1); molybdopterin-synthase sulfurtransferase activity (1); tRNA-uridine 2-sulfurtransferase activity (1)
Aspect: molecular function
Evidence codes: IBA biological aspect of ancestor; IEA electronic annotation

Genes annotated directly (4):
- AN9486: enables, IEA
- ANIA_10395 (sulfurtransferase): enables, IEA
- ncs2: enables, IBA
- uba4: enables, IEA

Further genes annotated to more specific terms (9):
- ANIA_06643 (biotin synthase)
- ANIA_02508 (cysteine desulfurase)
- ANIA_04039 (rhodanese-like domain-containing protein)
- cnxG
- cnxH
- hxB (protein hxB)
- ANIA_00450 (putative PP-loop ATPase superfamily protein)
- ANIA_05314 (uncharacterized protein)
- ANIA_06040 (phosphatase YCH1)
